LDN-214117
Homo sapiens, DGIdb

Targets (4):
- ACVR1 (activin A receptor type 1): inhibitor; GuideToPharmacology
- ACVRL1 (activin A receptor like type 1): inhibitor; GuideToPharmacology
- BMPR1A (bone morphogenetic protein receptor type 1A): inhibitor; GuideToPharmacology
- TGFBR1 (transforming growth factor beta receptor 1): inhibitor; GuideToPharmacology
